Gene set: Isolated growth hormone deficiency type IA ORPHA:231662
Species: Homo sapiens
Database: Enrichr library Orphanet Augmented 2021
Set type: genes associated with a disease
Resource: http://www.orphadata.org/

Genes (102):
LAX1 CNR2 PRKCB ZBTB25 N4BP2L2 RRN3P1 STAP1 CD84 ANKRD44 MAP4K1 ACAP1 CREBRF CENPC CNTRL RASGRP2 PARP15 TAGAP ZFC3H1 CLEC17A GPCPD1 FCRL1 NCKAP1L TESPA1 FCRL5 RNPC3
PCF11 ARID4A LY9 SASH3 ARGLU1 PRDM2 SLAMF6 VAMP1 TRAF3IP3 ARHGAP15 ZNF506 CARD8 CD37 PIAS1 NKTR ITK DOCK8 CARINH CLK1 DMTF1 RIPOR2 TRMT10B IRAG2 SLFN12L TRIM52
SEC31B CD53 ZNF333 SNX20 TLR10 MDM4 RBM5 PATL2 RCSD1 ZMAT1 RSRP1 IKZF3 OFD1 ZMYM6 ARRDC5 CRLF3 PNISR SENP7 NIBAN3 KLHL6 CLEC2D ZC3H12D C1orf162 FNBP4 IL16
CCNL1 SNX29P2 EPC1 FCRL3 GPR18 TTC14 PYHIN1 EZH1 NLRC3 ARHGAP9 CD79B NPIPB4 AMY2B N4BP2L1 ATM FCRL2 PTPRC ZNF493 ZNF224 CLK4 MS4A1 ITSN2 PARVG CIITA GH1
IKZF1 CCDC66
